Organism: Homo sapiens
Source: ChEA3 tissue library, lymphatic
Content: genes co-expressed with the factor in samples of this tissue

Co-expressed genes (300):
TPGS2, POMK, AUNIP, TOR1A, SCYL2, SPRTN, USP37, USP38, PIGS, ZW10, RP11-449H3.3, SLC35F6, ZNF217, HCFC1, POGLUT2, SH3BGRL3, ZNF460, AC254944.1, PSMD14, NCBP1, PSME2P2, TUBA5P, ANKRD27, RORC, TPI1P3,
CA13, GDE1, UCP2, SLC5A3, SPICE1, VTA1, PAK2, LRP12, TRAPPC11, TTF2, ASCC3, GALNT4, HUWE1, SLC35D1, ZNF654, RAMACL, SLC39A9, TMEM184C, POC1B, CCND2, LSM12P1, MAPKAPK3, KIF2A, TNFRSF18, AP2B1,
ZNF281, ISOC1, GOLGA8Q, TNF, PRKDC, TCP11L1, ELOVL6, ZBED6, RP11-64K7.1, ACTBP14, LINGO4, AQR, POLR3B, HBS1L, HCFC2, YWHAZ, FCER1G, B3GALT5, C5orf22, DCAF11, CASP3, RP11-254B13.4, TPM3, CD300C, LRRTM4,
HNRNPMP1, UEVLD, N4BP2, ECD, ZNF292, IRAK2, KAT7, BBS12, FYTTD1, PLCH1, VCF1, ANO7, CNOT9, BLTP3B, EYA3, TMPPE, XIAP, RP11-598P20.3, TDRKH, VPS37A, MTBP, ESYT1, MIEF1, RNF4, CKAP2L,
CENPL, ACTG1P11, ACTG1P2, FASTKD5, RIMOC1, TMX1, EDC3, IL32, RP11-109L13.1, DYM, POLD3, GOLGA8O, RP11-526D8.11, SGMS1, CKLF-CMTM1, RP11-154D3.1, MSANTD4, ARID2, EXOC2, MRPS30, ACTBP1, TPI1, TRAF6, SPC25, CD58,
RACGAP1, ASNSP1, VMA21, RP11-12M9.4, ZNF613, HPS3, GPR180, LARS2, EEF1B2P4, ZNF574, LDHA, APOL4, SNRPEP2, SAP130, RP11-307P22.1, GNGT1, ARPC2, MMS22L, FIBP, STK17B, POLR2A, NIPAL3, MKRN2, SMG8, PALM2AKAP2,
PPIAP2, SLAMF1, UBXN2B, KRT81, ID2, AAGAB, TMEM41A, MARS2, KIF24, NEK4, AFG2A, SCAPER, TTLL5, AC096949.1, DHFRP1, PSMD11, TBC1D31, KRT85, UBE3B, MYCBP, ACAA2, TAF1B, GAPDH, ZNF451, RRM2,
CPSF2, SAMTOR, MTM1, PRELID3B, ACTG1P19, GDAP2, SRFBP1, KIAA1217, SRPK1, RP4-742C19.12, CMTM1, RNF34, ACP6, COG6, TMEM164, TRIM32, FUT8, TUFT1, DCUN1D1, GOLGA8R, NCR1, ALAS1, GOT2P2, CKLF, RGS6,
DPP4, MB21D2, RP11-420H19.3, SMIM12, SUMF1, ALDOC, GOLGA8IP, LTA, TEX30, FAM169A, TMBIM6, PGK1, CNN2P4, ZSCAN16, DTL, HELZ, MRPL19, DUSP11, AAR2, PSEN1, CDCP1, OSM, PIGU, ACTBP9, HDAC8,
RP11-603J24.9, SBNO1, TMEM229B, SIGLEC7, STIL, CA5BP1, ATAD2B, POLH, CDCA2, CCDC74B, ECT2, KRT86, SELENOT, RPL12P44, ZNF407, FAM120B, DUSP18, SPCS2P4, SHPRH, STK26, TTLL4, NCOA2, PAK1, CS, BCOR,
CMTM6, POM121L7P, P4HA1, ACAT2, ZUP1, NCR2, LZTS1, SLC25A39P1, FASLG, KLRC1, PGM2, PRELID1P1, NCR3, RP11-176H8.1, JARID2, LRRC41, RABIF, FIP1L1, FAM185BP, SLC25A40, JAGN1, PDS5B, RP11-529K1.3, FIRRM, POTEKP,
MSL3B, RBPJ, EXOSC3P1, RAE1, XPR1, EIF4A1P4, RAB11FIP1, RP11-544M22.13, QNG1, ACTBP7, PPP2R5D, ENO1, ATP8B4, POC1A, ERI1, G3BP1, BAG4, NOTCH2, TMIGD2, HYCC1, LIN54, METAP1, ZFR, GMCL1, ALG8

Transcription factor: KDM5B (lysine demethylase 5B)
